# Type D brachydactyly

Organism: Homo sapiens
Source: Human Phenotype Ontology gene annotations

This type of brachydactyly is characterized by short and broad terminal phalanges of the thumbs and big toes.

Genes with this phenotype in their diseases (1):
- HOXD13 (homeobox D13): brachydactyly type D (OMIM:113200)

Identifier: HP:0005627
Synonyms: Brachydactyly type D
Parent terms: is a Brachydactyly
